# S-adenosyl-L-methionine transmembrane transporter activity

Organism: Bos taurus
Source: Gene Ontology annotations
Aspect: molecular function
Evidence codes: IBA biological aspect of ancestor; ISS sequence or structural similarity

Enables the transfer of S-adenosylmethionine from one side of a membrane to the other. S-adenosylmethionine is S-(5'-adenosyl)-L-methionine, an important intermediate in one-carbon metabolism.

Genes annotated directly (1):
- SLC25A26 (solute carrier family 25 member 26): enables, ISS; IBA

Identifier: GO:0000095
Synonyms: S-adenosyl methionine permease activity; S-adenosyl methionine transporter activity; S-adenosylmethionine permease activity; S-adenosylmethionine transmembrane transporter activity; SAM transmembrane transporter activity
Parent terms: is a sulfur compound transmembrane transporter activity
Child terms with annotated genes: S-adenosyl-L-methionine:S-adenosyl-L-homocysteine antiporter activity (1)
